Organism: Homo sapiens
Source: Harmonizome dataset GO Biological Process Annotations 2025
Set type: biological process
Association: gene-biological process associations from curated gene annotations
Measurement: association by literature curation

Genes (7):
- NTN1 (netrin 1)
- P2RY12 (purinergic receptor P2Y12)
- SDCBP (syndecan binding protein)
- NRP1 (neuropilin 1)
- OPHN1 (oligophrenin 1)
- SHTN1 (shootin 1)
- CD2AP (CD2 associated protein)

Set: substrate-dependent cell migration, cell extension
The formation of a cell surface protrusion, such as a lamellipodium or filopodium, at the leading edge of a migrating cell. (Gene Ontology, GO_0006930)
Link: http://amigo.geneontology.org/amigo/term/GO:0006930
